pde3b
Homo sapiens, Harmonizome dataset GeneRIF Biological Term Annotations

Set type: biological term
Association: gene-biological term associations from literature-supported statements describing functions of genes
Measurement: association by literature curation

Genes (12):
PDE3B, NRG1, RAPGEF3, INS, PDE4A, PKD2, PIK3CG, PDGFC, PDE4D, PIK3R6, LUM, PDE4B
